# ZNF595 (zinc finger protein 595)

Organism: Homo sapiens
Source: DoRothEA, low-confidence levels D and E
Confidence scale: A (highest, curated) to E (lowest, predicted from motifs or co-expression)

Confidence E, positive mode of regulation (85):
CTDSPL2, NKRF, GPBP1, RBM17, EPC1, CCDC66, WDR75, ZNF22, RPL9, TUBD1, NACA, TAF5, ZCCHC7, NPAT, RAPGEF6, FAM133B, ADPRM, THUMPD2, RBM27, ZNF354B, ZNF567, CCNB1IP1, CCDC174, ZNF140, CCDC59,
ELF2, ZNF286A, ZNF799, PRKRA, PAXBP1, ZNF383, TBPL1, ELP2, CNOT4, SIRT1, ZNF571, ACVR2B, RPL10, RPL7, NOL8, MYNN, KCTD6, RPS6, TAF1D, IKZF5, ZFAND1, PPP3CC, UBE2W, RPL14, ZCCHC8,
ZNHIT3, RPL31, ZNF121, RPL34, ZNF84, GCFC2, ANAPC16, ZNF254, ZNF721, RSL24D1, NKAPD1, RPS13, ZNF141, RPL17, INTS10, PCM1, CEP95, NGDN, ZNF791, TIMM9, RAB28, ZNF14, RPS6KB1, UQCRC1, RPL6,
ZC3H14, ZNF227, RB1CC1, ZNF766, ZNF510, MCPH1, ODR4, LIPT1, FNTA, ANKRD49
